GO term: isoprenoid binding
Species: Canis lupus familiaris
Database: Gene Ontology annotations
Description: Binding to an isoprenoid compound, isoprene (2-methylbuta-1,3-diene) or compounds containing or derived from linked isoprene (3-methyl-2-butenylene) residues.
Identifier: GO:0019840
Parent terms: is a lipid binding
Child terms with annotated genes: retinoid binding (15)
Aspect: molecular function
Evidence codes: IEA electronic annotation

Genes annotated directly (1):
- COQ9 (coenzyme Q9): enables, IEA

Further genes annotated to more specific terms (15):
ADH4, CRABP1, CYP26A1, CYP26B1, OPN3, OPN4, OPN5, PTGDS, RARA, RBP1, RBP3, RBP4, RBP7, RHO, SERPINA5
